# D-609 potassium

Organism: Homo sapiens
Source: DSigDB
Evidence: PubChem bioassay activity

Targets (1):
- VDR (vitamin D receptor): Potency 39.8107 uM
